MEL-JUSO
Homo sapiens, Enrichr library DepMap CRISPR GeneDependency CellLines 2023

Set type: genes whose CRISPR knockout reduces the fitness of a cancer cell line
Resource: https://depmap.org/

Genes (501):
AARS2 ABCD1 ACACA ACBD5 ACOX1 ACSL3 ADAT2 ADSS2 AGO2 AGPAT1 AGPAT2 AHCYL1 AIFM1 AIP AKIRIN1 AKTIP AMFR ANKRD49 ANKRD52 ANKRD65 ARHGAP11A ARHGEF7 ARPC2 ASCC3 ATP1B3
ATP5MC1 ATP5MC2 ATP5ME ATP5MG ATP5MGL ATXN10 AURKAIP1 AVPR1A BAP1 BARD1 BCAS3 BCS1L BET1 BRCA1 BRCA2 C17orf58 C18ORF21 C1D C1QBP C1QTNF1 C3orf38 CAB39 CAD CAMLG CAMSAP2
CAND1 CANT1 CCDC12 CCDC137 CDC25A CDC42SE1 CDH2 CDK6 CDS2 CENPP CENPQ CHCHD3 CKAP2L CLPB CNOT2 CNOT9 COA5 COA6 COASY COG6 COG7 COIL COP1 COQ2 COX10
COX11 COX4I1 COX5B COX6C COXFA4 CRAMP1 CRTC2 CRTC3 CRYGD CSH2 CTBP2 CTDNEP1 CYB5B CYC1 CYLD CYP2A13 DARS2 DAXX DDA1 DDX1 DDX28 DERL2 DHODH DHRS7B DHX30
DICER1 DLST DNAJB6 DNLZ DOLK DOLPP1 DPH1 DPY30 DROSHA DUSP10 DUSP4 DUXA E2F3 EGLN1 EHMT2 EIF4H EIF5B ELOA EMC1 EMC2 EMC4 EMC6 ENGASE EXOC2 EXOC4
EXOC8 FAF2 FAM25A FAM50A FAM91A1 FASN FBLIM1 FERMT2 FKBP1A FURIN GADD45GIP1 GALP GATAD2A GCN1 GET1 GET4 GLMN GLRX3 GLRX5 GNL1 GOLT1B GOT2 GPAT2 GTF3C6 H1-4
H2AC7 H2BC14 H3-3B H3-4 H3C11 H4C1 H4C4 HAPLN2 HARS2 HAX1 HDAC8 HEATR3 HEMK2 HID1 HLA-C HNRNPA0 HNRNPA2B1 HOXB5 HOXD13 HRAS HSD17B10 HSD17B12 HSD17B4 HSPA14 HTRA2
IDH3A IGF1R IMMT IMPDH2 IPO4 IPO5 IREB2 IRS2 ISCA1 JAZF1 JMJD6 KAT6A KCTD10 KIAA2013 KIF14 KIF18B KLF6 KNTC1 KPNA2 KRAS KRT33A KRTAP10-1 KRTAP10-9 KRTAP4-3 KRTAP4-9
KRTAP5-3 LAMTOR4 LEMD2 LENG8 LGALS3BP LGALS9 LIAS LLPH LRP1 LRRC37A2 LRRC37B LSM12 LSM14A MAFF MANF MAPK1 MAPKAP1 MARK2 MBNL1 MBTPS2 MCMBP MDM2 MDM4 MEAF6 MECR
MED10 MED19 MED23 MED24 MESD METTL1 METTL17 MFSD11 MGLL MIF4GD MITF MMGT1 MNT MRE11 MRM3 MRPL11 MRPL12 MRPL13 MRPL14 MRPL15 MRPL16 MRPL17 MRPL19 MRPL2 MRPL24
MRPL3 MRPL46 MRPL50 MRPL51 MRPL58 MRPL9 MRPS15 MRPS18B MRPS18C MRPS25 MRPS30 MRPS31 MRPS35 MRPS6 MSI2 MTCH2 MTERF3 MTFMT MTIF2 MTRF1L MTX2 MXRA7 MZT2A NAF1 NASP
NCLN NDE1 NDUFA13 NDUFA2 NDUFA5 NDUFA8 NDUFAF3 NDUFB11 NDUFB2 NDUFB4 NDUFB6 NDUFB8 NDUFC1 NDUFS2 NDUFV1 NF2 NFE2L3 NFYA NIPBL NME2 NOA1 NR2C2AP NRAS NSMCE1 NSMCE2
NT5C NUTM2A OBSL1 OGFR OR1E2 OR2T2 OR4N2 OR6C6 ORC3 OST4 OTUD5 OXSM PARL PARS2 PDCD6IP PDE12 PEX1 PEX10 PEX12 PEX13 PEX14 PEX16 PEX19 PEX2 PEX26
PEX5 PEX6 PGLS PGM3 PHF12 PHLDA2 PIGH PLEKHM1 PMVK PNISR PNKP POLG POLG2 POLR3D POT1 PPA2 PPM1D PRAMEF20 PRDX1 PSME3 PSPC1 PTBP1 PTCD1 PTDSS1 PTGES3
PTK2 PTP4A1 PTTG1 PYM1 PYURF QRSL1 RAB14 RAF1 RANBP3 RAPGEF6 RBM12 RBSN RCC1L REV1 REV3L RFK RGP1 RGPD4 RHOH RICTOR RILP RNASEH2A RNASEH2C RNF168 RPL41
RPRD1B RRAD RRAGA RSPH9 RTRAF RTTN SAMD4B SAP130 SDHB SEC31A SEC62 SELENOH SELENOI SEPHS2 SETDB1 SFTA2 SHOC2 SIGLEC11 SLC16A1 SLC25A19 SLC38A2 SLC39A10 SLC3A2 SLC4A7 SLC7A1
SLC7A5 SMARCD1 SMIM3 SOCS3 SOWAHC SOX10 SOX9 SREBF1 SREK1 STAMBP STT3A SULT1A1 SYNCRIP TADA1 TADA3 TAF13 TAF5L TAFAZZIN TDP2 TEAD1 TEDC1 TEDC2 TEFM TFG TIMM17A
TIPARP TIPRL TKT TLN1 TMEM11 TMEM235 TMEM242 TMEM41A TMSB10 TMX1 TOX4 TPRKB TRIT1 TRMT10C TRMT61A TSC22D2 TSEN34 TSLIG3B TSPYL5 TUBD1 TUBE1 TUFM TXNRD1 TYRO3 UBA5
UBAP2L UBB UBE2F UBE2G2 UBE2O UBE3D UBE4B UBIAD1 UBR5 UFM1 UMPS UQCR10 UQCRQ USE1 USP1 USP17L13 USP32 VCF1 VCF2 VCL VEZT VMA21 VOPP1 VPS16 VPS29
VPS36 VPS45 VPS52 VPS54 VTI1B WAC WDR48 WDR83OS WDR89 WSB2 WWTR1 YTHDF2 ZACN ZC3H10 ZEB2 ZFAND5 ZFC3H1 ZFP57 ZMYND8 ZNF236 ZNF24 ZNF587 ZNF593 ZNF622 ZNF689
ZRANB2
